Organism: Rattus norvegicus
Source: miEAA, GO Annotations indirect mature

microRNAs (5):
- rno-miR-1-3p
- rno-miR-16-5p
- rno-miR-26b-5p
- rno-miR-290
- rno-miR-543-5p

microRNA set: regulation of membrane repolarization (GO:0060306)
